# rRNA metabolic process (GO:0016072)

Organism: Caenorhabditis elegans
Source: WormEnrichr library GO Biological Process AutoRIF
Set type: genes linked to the term through PubMed papers that mention both

Genes (12):
rpoa-2, egl-1, eral-1, mrpl-36, cep-1, skn-1, dao-5, nrde-3, iars-1, ced-13, ncl-1, rrp-8
